Organism: Homo sapiens
Source: Harmonizome dataset HPO Gene-Disease Associations
Set type: phenotype
Association: gene-phenotype associations by mapping disease genes to disease phenotypes
Measurement: association by data aggregation

Genes (376):
A2ML1, ABCD3, ACAN, ACOX1, ACP5, ACTB, ACTG2, ADAMTS18, ADSL, AHDC1, AHI1, AKT1, ALDH18A1, ALX1, ALX3, ALX4, AMER1, ANKRD11, ANTXR1, AP3B1, ARID1B, ARL13B, ARL6, ARVCF, ARX,
ASCL1, ASXL1, ATIC, ATP6V0A2, ATPAF2, ATR, ATRX, B3GALNT2, B3GAT3, B3GLCT, B3GNT1, B9D1, B9D2, BAZ1B, BBIP1, BBS1, BBS10, BBS12, BBS2, BBS4, BBS5, BBS7, BBS9, BCOR, BDNF,
BMP4, BMPER, BPNT2, BRAF, BUB1, BUB1B, BUB3, C12orf57, CAMKMT, CANT1, CBL, CC2D2A, CCBE1, CCDC22, CD96, CDC6, CDKN1C, CDT1, CEP290, CEP41, CEP57, CHD7, CHL1, CHRNA1, CHRNA7,
CHRND, CHRNG, CHST14, CILK1, CLIP2, CNTN4, COG1, COL11A1, COL11A2, COL2A1, COL3A1, COL4A1, COMT, COX7B, CPAP, CPLANE1, CPT2, CRBN, CREBBP, CRLF1, CRPPA, CSPP1, CTNND2, CTSD, DHCR24,
DHCR7, DHODH, DIS3L2, DLL3, DNMT3B, DOCK6, DOK7, DSE, DST, ECE1, EDN3, EFEMP2, EFTUD2, EIF4A3, ELN, EPG5, EPHX1, ERCC1, ERCC4, ERF, ESCO2, EXT1, EYA1, EZH2, FAM111A,
FAM20C, FANCB, FAT4, FBN1, FGD1, FGF10, FGF20, FGFR1, FGFR2, FGFR3, FIG4, FKRP, FKTN, FLNA, FRAS1, FREM2, GABRD, GBA1, GDNF, GK, GLE1, GLI3, GLUL, GNAI3, GNE,
GNS, GP1BB, GPC3, GPC4, GPC6, GRIP1, GTF2I, GTF2IRD1, HBA1, HBA2, HDAC6, HDAC8, HES7, HIRA, HOXB1, HOXD13, HRAS, HSD17B4, HSPG2, HYLS1, IFT27, IGBP1, INPP5E, INSR, IRX5,
ITCH, ITGA8, KAT6B, KCNAB2, KCNJ2, KCTD1, KIF22, KIF7, KIFBP, KMT2A, KMT2D, KRAS, LARGE1, LBR, LETM1, LFNG, LIFR, LIG4, LIMK1, LMBRD1, LMNA, LRP2, LRRC8A, LZTFL1, MAP2K1,
MAP2K2, MBD5, MBTPS2, MECP2, MED12, MEF2C, MEGF8, MEIS2, MESP2, MGAT2, MKKS, MKS1, MMACHC, MPST, MRPS16, MRPS22, MVK, MYCN, NAA10, NALCN, NEB, NELFA, NF1, NFIX, NIPBL,
NOTCH2, NPHP1, NRAS, NSD1, NSD2, NSDHL, NSUN2, OCLN, OCRL, OFD1, ORC1, ORC4, ORC6, OTX2, PAFAH1B1, PAX1, PAX2, PCNT, PDE6D, PEX1, PEX10, PEX11B, PEX12, PEX13, PEX14,
PEX16, PEX19, PEX2, PEX26, PEX3, PEX5, PEX6, PHOX2B, PIEZO2, PIGV, PKHD1, PLCB4, PLOD3, POMGNT1, POMGNT2, POMK, POMT1, POMT2, PORCN, PPM1B, PRDM16, PREPL, PRRX1, PTCH1, PTEN,
PTF1A, PTH1R, PTPN11, PYCR1, QARS, RAB18, RAB23, RAB3GAP1, RAB3GAP2, RAB40AL, RAD21, RAF1, RAI1, RAPSN, RARB, RB1, RBM10, RBM8A, RECQL4, RET, RFC2, RIPK4, RIT1, RMRP, RNASEH2A,
RNU4ATAC, ROR2, RPGRIP1, RPGRIP1L, RPL35A, RXYLT1, SATB2, SDCCAG8, SEMA3E, SEMA5A, SEPTIN9, SETBP1, SF3B4, SHOC2, SIM1, SKI, SKIC3, SLC26A2, SLC3A1, SMAD4, SMC1A, SMC3, SMOC1, SOS1, SOX9,
SPRED1, SRCAP, SRD5A3, STAC3, STAMBP, STRA6, TBC1D20, TBC1D24, TBCE, TBL2, TBX1, TBX2, TBX4, TCTN1, TCTN2, TCTN3, TFAP2A, TFAP2B, TMCO1, TMEM138, TMEM216, TMEM231, TMEM237, TMEM67, TMEM70,
TRIM32, TRPS1, TRPV4, TTC8, TWIST1, UBE3B, UFD1, UMPS, UPF3B, VIPAS39, VPS33B, WASHC5, WDPCP, WDR35, WNT3, WNT5A, WNT7A, XYLT1, YWHAE, ZBTB18, ZBTB20, ZBTB24, ZC4H2, ZDHHC9, ZMPSTE24,
ZNF423

Gene set: abnormal location of ears
Abnormal location of the ear. (Human Phenotype Ontology, HP_0000357)
Link: http://compbio.charite.de/hpoweb/showterm?id=HP:0000357
